PMC4746611-cr20164x7.xlsx-Early passage-DOWN regulated-Supplementary Information Table S1 Up- And Downregulated Genes In SIRT6 hMSCs Relative To WT hMSCs Early Passage
Homo sapiens, Enrichr library Rummagene signatures

Study: PMC4746611
Set type: gene sets mined from supplementary tables of open-access papers
Resource: https://rummagene.com/

Labelled up (247):
ABLIM1, ACP7, ACTA2, ADA, ADAMTS14, ADAMTSL4, ADGRL2, AKR1C1, AKR1C2, AKR1C3, AKR1C4, ALDH5A1, ANGPT1, ANXA10, ARPIN, ASB3, ASIC1, ASS1, BCAM, BCHE, C1QL4, CA11, CA12, CACNG7, CCDC80,
CCDC85A, CCL2, CD24, CD70, CDCP1, CDH10, CDH6, CDKN2A, CDKN2B, CEND1, CKB, CLDN11, CLU, COL12A1, COL3A1, COL4A6, COL5A3, COL6A3, COL9A2, COLEC12, COPZ2, CPEB1, CPQ, CRABP2, CRHBP,
CRLF1, CXCL1, CXCL2, CXCL3, CXCL5, CXCL6, CYTL1, DET1, DGAT2, DIRAS1, DLK1, DNER, DOCK6, DOK5, DPP4, DPYSL3, ECHDC2, EGR1, ELFN2, ENPP2, EPAS1, EPB41L4B, EREG, ESM1, EVA1C,
F2RL1, FAIM2, FAM107B, FGF2, FLT1, FOS, FRZB, FXYD6, FXYD6P3, GAL, GALNT14, GALNT18, GALNT5, GDF5, GEM, GMPR, GNG2, GPC6, GPR75-ASB3, GREM2, GRIA1, H1-2, HAND2, HAS2, HEPH,
HHIP, HMOX1, HOXB2, HSPB8, HTRA3, ID2, IFI44, IGF2, IGFBP3, IL12A, IL1R1, INPP5F, ITGA2, ITGBL1, ITPR1, JAG1, KAZALD1, KAZN, KCNQ5, KLHL29, KRT19, KRTAP1-1, KRTAP1-3, KRTAP1-4, KRTAP1-5,
LAMA4, LDB2, LGALS3, LHX8, LIPG, LITAF, LPAR1, LRFN5, LRRC17, LXN, MAB21L1, MAB21L2, MALL, MATN2, MDK, MEIS1, MEIS3, MEIS3P1, MEIS3P2, MFAP4, MFAP5, MMP1, MMP17, MRAS, MYPN,
NALF1, NEFM, NID2, NLRP2, NLRP7, NLRX1, NOTCH3, NPAS1, NPAS2, NPR3, NPTX1, NPTXR, NPW, NR2F1, NTN4, OLFM2, OSGIN1, PALM3, PAQR5, PBX1, PCDH18, PCDH9, PCDHA11, PCDHB16, PCDHGB6,
PCSK1N, PDGFRA, PDGFRL, PDZRN3, PID1, PITPNC1, PLAT, PLPPR3, PPP1R14A, PRDM16, PRR7, PRRX2, PRSS12, PTGES, PTGS1, PTGS2, PTX3, RAD50, RAMP1, RASL10B, RBP1, RGS2, SAMD11, SCG2, SEL1L3,
SEMA3A, SEMA6B, SEPTIN5, SERPINF1, SFRP2, SH2D4A, SIRT6, SLC12A7, SLC18B1, SLC7A11, SMAD6, SMAD9, SOBP, SOX4, SPON2, SPTLC3, SQOR, STEAP1, STEAP1B, STK32B, SULF1, SULF2, TBX2, TCEAL7, TENT5A,
TFPI, THBD, TM7SF2, TMEM119, TMEM121, TMEM132B, TMEM154, TMEM200C, TMEM35A, TMEM59L, TNFRSF11B, TNFSF9, TOX, TP53I11, TRH, TRPV4, TTYH2, UACA, VSTM2L, XYLT1, ZNF503, ZNF804A
